Organism: Pseudomonas aeruginosa PAO1
Source: Gene Ontology annotations
Aspect: molecular function
Evidence codes: EXP inferred from experiment; IBA biological aspect of ancestor; IDA direct assay; IEA electronic annotation

Genes annotated directly (1):
- PA5106: enables, IDA PMID:16475788; EXP PMID:17128965; IEA; IBA

GO term: formimidoylglutamate deiminase activity
Catalysis of the reaction: N-formimidoyl-L-glutamate + H2O = N-formyl-L-glutamate + NH4+.
Identifier: GO:0050416
Synonyms: formiminoglutamate deiminase activity
Parent terms: is a hydrolase activity, acting on carbon-nitrogen (but not peptide) bonds, in linear amidines
